malonate catabolic process
Gallus gallus, Gene Ontology annotations

The chemical reactions and pathways resulting in the breakdown of malonate, the propanedioate ion.

Identifier: GO:0090410
Parent terms: is a dicarboxylic acid catabolic process
Aspect: biological process
Evidence codes: IEA electronic annotation

Genes annotated directly (1):
- ACSF3 (acyl-CoA synthetase family member 3): involved in, IEA
